Organism: Bos taurus
Source: Gene Ontology annotations
Aspect: biological process
Evidence codes: IBA biological aspect of ancestor; IEA electronic annotation; ISS sequence or structural similarity

Genes annotated directly (4):
- BAX (BCL2 associated X, apoptosis regulator): involved in, ISS; IBA; IEA
- BBC3 (BCL2 binding component 3): involved in, IBA; IEA
- BCL2 (BCL2 apoptosis regulator): involved in, IBA; ISS
- GGCT (gamma-glutamylcyclotransferase): involved in, IEA; ISS

Genes annotated directly: involved in, IBA (5):
BCL2L10 A0A3Q1LRT3 F1MV39 BCL2A1 BCL2L2

Genes annotated directly: involved in, IEA (4):
BAK1 BID PMAIP1 SFN

GO term: release of cytochrome c from mitochondria
The process that results in the movement of cytochrome c from the mitochondrial intermembrane space into the cytosol, which is part of the apoptotic signaling pathway and leads to caspase activation.
Identifier: GO:0001836
Parent terms: is a apoptotic mitochondrial changes; part of apoptotic signaling pathway
